Organism: Homo sapiens
Source: Enrichr library Virus-Host PPI P-HIPSTer 2020
Set type: human proteins that interact, or are predicted to interact, with a virus or viral protein
Resource: http://phipster.org/

Genes (14):
- CDK2 (cyclin dependent kinase 2)
- ESR1 (estrogen receptor 1)
- GRB2 (growth factor receptor bound protein 2)
- GSK3B (glycogen synthase kinase 3 beta)
- SFN (stratifin)
- SRC (SRC proto-oncogene, non-receptor tyrosine kinase)
- STAT1 (signal transducer and activator of transcription 1)
- STAT3 (signal transducer and activator of transcription 3)
- YWHAB (tyrosine 3-monooxygenase/tryptophan 5-monooxygenase activation protein beta)
- YWHAE (tyrosine 3-monooxygenase/tryptophan 5-monooxygenase activation protein epsilon)
- YWHAG (tyrosine 3-monooxygenase/tryptophan 5-monooxygenase activation protein gamma)
- YWHAH (tyrosine 3-monooxygenase/tryptophan 5-monooxygenase activation protein eta)
- YWHAQ (tyrosine 3-monooxygenase/tryptophan 5-monooxygenase activation protein theta)
- YWHAZ (tyrosine 3-monooxygenase/tryptophan 5-monooxygenase activation protein zeta)

Set: Human betaherpesvirus 5 tegument protein UL35 (gene: UL35)
